Organism: Rattus norvegicus
Source: Gene Ontology annotations
Aspect: biological process
Evidence codes: IDA direct assay; IEA electronic annotation; IMP mutant phenotype; ISO sequence orthology

Genes annotated directly (3):
- Pdlim4 (PDZ and LIM domain 4): involved in, IDA PMID:15456832
- Shisa6 (shisa family member 6): involved in, IEA; ISO
- Ssh1 (slingshot protein phosphatase 1): involved in, IMP PMID:20442266

Genes annotated directly: involved in, ISO (5):
- Chrdl1 (chordin-like 1)
- Cntnap2 (contactin associated protein 2)
- Fmr1 (fragile X messenger ribonucleoprotein 1)
- Pvalb (parvalbumin)
- Tsc2 (TSC complex subunit 2)

Genes annotated directly: acts upstream of or within, ISO (4):
Gprin3, Kcnq2, Kcnq3, Ptchd1

GO term: excitatory chemical synaptic transmission
Synaptic transmission that results in an excitatory postsynaptic potential.
Identifier: GO:0098976
Parent terms: is a chemical synaptic transmission
